Organism: Homo sapiens
Source: Gene Ontology annotations
Aspect: biological process
Evidence codes: IDA direct assay; IMP mutant phenotype

Genes annotated directly (4):
- CDK5RAP3 (CDK5 regulatory subunit associated protein 3): involved in, IMP PMID:19223857
- GADD45A (growth arrest and DNA damage inducible alpha): involved in, IMP PMID:23329839
- NOLC1 (nucleolar and coiled-body phosphoprotein 1): involved in, IDA (has input CSNK2A1) PMID:24657168
- PYCARD (PYD and CARD domain containing): involved in, IDA PMID:12486103

Further genes annotated to more specific terms (26):
NPPA, CD300A, LATS2, MAPK8IP1, PAQR3, STK38, LYN, PDCD4, LATS1, RGS14, CDK5RAP1, AIDA, ADIPOQ, PTPN22, TFAP4, PTPN1, CDKN2A, DUSP7, AGT, PTPRJ, PKIA, INCA1, HIPK3, DNAJA1, DEFB114,
APC

GO term: negative regulation of protein serine/threonine kinase activity
Any process that decreases the rate, frequency, or extent of protein serine/threonine kinase activity.
Identifier: GO:0071901
Parent terms: is a negative regulation of protein kinase activity; is a regulation of protein serine/threonine kinase activity
Child terms with annotated genes: negative regulation of MAP kinase activity (19); negative regulation of cyclin-dependent protein serine/threonine kinase activity (7); negative regulation of cAMP-dependent protein kinase activity (1)
